Compounds and their targets, Probes & Drugs
Organism: Homo sapiens
Each line gives the genes, then the name.

TP53 (biochemical pActivity 6.3) -> PD232431
TP53 (biochemical pActivity 6.3); MAPT (biochemical pActivity 4.5); LMNA (biochemical pActivity 6.5) -> PD232462
TP53 (biochemical pActivity 6.32); LMNA (biochemical pActivity 6.35) -> PD231287
TP53 (biochemical pActivity 6.35) -> PD231751
TP53 (biochemical pActivity 6.38); MAPT (biochemical pActivity 5.03) -> PD231519
TP53 (biochemical pActivity 6.4) -> WAY-329119
TP53 (biochemical pActivity 6.4); MAPT (biochemical pActivity 5.95); THRB (biochemical pActivity 6.1) -> PD227037
TP53 (biochemical pActivity 6.4); SMN1 (biochemical pActivity 5.75) -> PD231514
TP53 (biochemical pActivity 6.5) -> PD148541
TP53 (biochemical pActivity 6.5) -> m-Nitrobenzoic acid
TP53 (biochemical pActivity 6.5); THRB (biochemical pActivity 5.65) -> PD226314
TP53 (biochemical pActivity 6.55) -> PD226195
TP53 (biochemical pActivity 6.55) -> PD226407
TP53 (biochemical pActivity 6.55) -> PD227135
TP53 (biochemical pActivity 6.55) -> PD229886
TP53 (biochemical pActivity 6.55); BLM (biochemical pActivity 5.6); MAPT (biochemical pActivity 4.72) -> PD231620
TP53 (biochemical pActivity 6.55); MAPT (biochemical pActivity 4.6) -> PD227346
TP53 (biochemical pActivity 6.6) -> PD226226
TP53 (biochemical pActivity 6.6) -> PD231418
TP53 (biochemical pActivity 6.6); MAPT (biochemical pActivity 5.0) -> PD233018
TP53 (biochemical pActivity 6.6); THRB (biochemical pActivity 8.25) -> PD227150
TP53 (biochemical pActivity 6.65) -> PD233812
TP53 (biochemical pActivity 6.65); MAPT (biochemical pActivity 5.25) -> PD234030
TP53 (biochemical pActivity 6.7) -> PD226556
TP53 (biochemical pActivity 6.7); KMT2A (biochemical pActivity 4.4); MEN1 (biochemical pActivity 4.4) -> PD230947
TP53 (biochemical pActivity 6.72) -> PD226126
TP53 (biochemical pActivity 6.8) -> PD228038
TP53 (biochemical pActivity 6.8) -> PD228113
TP53 (biochemical pActivity 6.8) -> PD228161
TP53 (biochemical pActivity 6.8) -> PD228599
TP53 (biochemical pActivity 6.8) -> PD228974
TP53 (biochemical pActivity 6.8) -> PD229210
TP53 (biochemical pActivity 6.8) -> PD229477
TP53 (biochemical pActivity 6.8) -> PD231866
TP53 (biochemical pActivity 6.8) -> PD232489
TP53 (biochemical pActivity 6.8); FTL (biochemical pActivity 4.3) -> PD229159
TP53 (biochemical pActivity 6.8); MAPT (biochemical pActivity 7.3) -> PD229324
TP53 (biochemical pActivity 6.85) -> PD229778
TP53 (biochemical pActivity 6.9) -> PD227160
TP53 (biochemical pActivity 6.9) -> PD230046
